POLRMT
Homo sapiens, miEAA, miRTarBase mature

microRNAs (4):
- hsa-miR-1-3p
- hsa-miR-92a-3p
- hsa-miR-30b-5p
- hsa-miR-30e-5p
